palmitoleoyltransferase activity
Canis lupus familiaris, Gene Ontology annotations

Catalysis of the transfer of a palmitoleoyl group, a 16-carbon monounsaturated fatty acid (C16:1), to an acceptor molecule.

Identifier: GO:1990698
Parent terms: is a acyltransferase activity, transferring groups other than amino-acyl groups
Aspect: molecular function
Evidence codes: IEA electronic annotation

Genes annotated directly (1):
- PORCN (porcupine O-acyltransferase): enables, IEA
